Organism: Homo sapiens
Source: Human Reference Atlas ASCT+B tables
Organ: peripheral nervous system
References: Atsumi (2020) https://doi.org/10.1016/j.tice.2020.101344; https://doi.org/10.1016/j.tice.2020.101344

Protein markers (1):
- TRPV1 (transient receptor potential cation channel subfamily V member 1)

Cell type: jugular ganglion TRPV1 neuron, peripheral nervous system
Located in: superior vagus X ganglion (jugular ganglion)
